transforming growth factor beta binding (GO:0050431)
Rattus norvegicus, miEAA, GO Annotations indirect mature

microRNAs (8):
rno-miR-382-5p, rno-miR-130a-3p, rno-miR-30a-5p, rno-miR-30b-5p, rno-miR-290, rno-miR-30c-5p, rno-miR-208a-3p, rno-miR-30e-5p
